Panurgus calcaratus: curated Gene Ontology annotations
Source: UniProt-GOA
Evidence codes: EXP inferred from experiment; IDA direct assay

cytolysis in another organism (biological process, GO:0051715)
- C0HL84 (Panurgin 1): involved in, IDA in interaction with taxon 9606 PMID:23483218

defense response to Gram-negative bacterium (biological process, GO:0050829)
- C0HL86 (Panurgine R): involved in, IDA in interaction with taxon 562 PMID:23483218
- C0HL85 (Panurgine K): involved in, IDA in interaction with taxon 562 PMID:23483218
- C0HL84: involved in, IDA in interaction with taxon 562 PMID:23483218; involved in, IDA in interaction with taxon 287 PMID:23483218

defense response to Gram-positive bacterium (biological process, GO:0050830)
- C0HL86: involved in, IDA in interaction with taxon 1423 PMID:23483218; involved in, IDA in interaction with taxon 1270 PMID:23483218
- C0HL85: involved in, IDA in interaction with taxon 1423 PMID:23483218; involved in, IDA in interaction with taxon 1270 PMID:23483218
- C0HL84: involved in, IDA in interaction with taxon 1280 PMID:23483218; involved in, IDA in interaction with taxon 1423 PMID:23483218; involved in, IDA in interaction with taxon 1270 PMID:23483218

defense response to fungus (biological process, GO:0050832)
- C0HL86: involved in, IDA in interaction with taxon 5476 PMID:23483218
- C0HL85: involved in, IDA in interaction with taxon 5476 PMID:23483218
- C0HL84: involved in, IDA in interaction with taxon 5476 PMID:23483218

killing of cells of another organism (biological process, GO:0031640)
- C0HL86: involved in, IDA in interaction with taxon 562 PMID:23483218; involved in, IDA in interaction with taxon 1270 PMID:23483218; involved in, IDA in interaction with taxon 1423 PMID:23483218
- C0HL85: involved in, IDA in interaction with taxon 562 PMID:23483218; involved in, IDA in interaction with taxon 1270 PMID:23483218; involved in, IDA in interaction with taxon 1423 PMID:23483218
- C0HL84: involved in, IDA in interaction with taxon 1423 PMID:23483218; involved in, IDA in interaction with taxon 287 PMID:23483218; involved in, IDA in interaction with taxon 562 PMID:23483218

extracellular region (cellular component, GO:0005576)
- C0HL86: located in, EXP PMID:23483218
- C0HL85: located in, EXP PMID:23483218
- C0HL84: located in, IDA PMID:23483218
